# personality disorder

Organism: Rattus norvegicus
Source: Rat Genome Database disease ontology annotations
Evidence codes: ISO sequence orthology

A disease of mental health that involve long-term patterns of thoughts and behaviors that cause serious problems with relationships and work.

Genes annotated directly (4):
- Frmpd4 (FERM and PDZ domain containing 4): ISO from ClinVar
- Oxtr (oxytocin receptor): susceptibility, ISO PMID:22421562
- Slc6a4 (solute carrier family 6 member 4): ISO from CTD PMID:17000009
- Aars2 (alanyl-tRNA synthetase 2, mitochondrial): ISO from ClinVar PMID:25741868

Further genes annotated to more specific terms (11):
- Abcb1a (ATP binding cassette subfamily B member 1A)
- Ager (advanced glycosylation end product-specific receptor)
- Cacng8 (calcium voltage-gated channel auxiliary subunit gamma 8)
- Chrnb3 (cholinergic receptor nicotinic beta 3 subunit)
- Col1a2 (collagen type I alpha 2 chain)
- Drd4 (dopamine receptor D4)
- Htr1b (5-hydroxytryptamine receptor 1B)
- Maoa (monoamine oxidase A)
- Msto1 (misato mitochondrial distribution and morphology regulator 1)
- Pik3ca (phosphatidylinositol-4,5-bisphosphate 3-kinase, catalytic subunit alpha)
- Tph1 (tryptophan hydroxylase 1)

Identifier: DOID:1510
Synonyms: As If Personality; character disorder; Impulse Ridden Personality; Inadequate Personality; personality disorders
Parent terms: is a disease of mental health
Child terms with annotated genes: schizotypal personality disorder (1); borderline personality disorder (4); antisocial personality disorder (5); Novelty Seeking Personality Trait (2)
